# ulnar deviation of the hand or of fingers of the hand

Organism: Homo sapiens
Source: Harmonizome dataset HPO Gene-Disease Associations
Set type: phenotype
Association: gene-phenotype associations by mapping disease genes to disease phenotypes
Measurement: association by data aggregation

Genes (39):
HOXA13 SLCO5A1 SLC26A2 ASXL1 TBX22 WNT7A DOK7 FLNA RBM28 COMP TPM2 LIFR MAPK1 TNNI2 RAB3GAP1 RAPSN PAX3 MYBPC1 SULF1 MAFB BCR PIEZO2 GDF5 BMP2 HRAS
CILK1 DHCR7 RAB3GAP2 HOXD13 CD96 MYH3 LBR FBN2 TNNT3 SALL1 PEX1 SHOX BMPR1B CRKL

Link: http://compbio.charite.de/hpoweb/showterm?id=HP:0001193
